# cell cycle passage through the metaphase-anaphase transition: delayed

Organism: Saccharomyces cerevisiae S288C
Source: Saccharomyces Genome Database phenotype annotations

Progression of cells from metaphase to anaphase during M phase of the mitotic cell cycle.

Genes whose perturbation gives this phenotype (10):
- APC9 (anaphase promoting complex subunit 9): null, classical genetics, accumulation of G2/M cells PMID:12609981
- ASE1 (Ase1p): overexpression, classical genetics, hydroxyurea block release, checkpoint-dependent anaphase entry delay PMID:19023403
- ASK1 (Ask1p): conditional, classical genetics, permissive temperature (25°C) | hydroxyurea block release, checkpoint-dependent anaphase entry delay PMID:19023403
- CIN8 (kinesin motor protein CIN8): overexpression, classical genetics, hydroxyurea block release, checkpoint-dependent anaphase entry delay PMID:19023403
- DOC1 (anaphase promoting complex subunit DOC1): null, classical genetics, accumulation of G2/M cells PMID:12609981
- IPA1 (putative polyadenylation protein): conditional, classical genetics PMID:29519818
- MND2 (Mnd2p): null, classical genetics, accumulation of G2/M cells PMID:12609981
- RRM3 (DNA helicase): null, classical genetics, metaphase-anaphase delay based on several observations including cell cycle passage with time-lapse  PMID:36350688
- SNF1 (AMP-activated serine/threonine-protein kinase catalytic subunit SNF1): conditional, classical genetics, synchronized, delayed with large bud, 1C DNA content, and delayed spindle elongation and disassembly; some spindle PMID:29643469
- SWM1 (Swm1p): null, classical genetics, accumulation of G2/M cells PMID:12609981
